Organism: Homo sapiens
Source: Enrichr library Rare Diseases AutoRIF ARCHS4 Predictions
Set type: genes associated with a disease
Resource: https://amp.pharm.mssm.edu/geneshot/

Genes (200):
LAMP1, SMG5, SZRD1, GRINA, VASP, NINJ1, KLF16, CLUH, INTS1, PTBP1, ACSL1, MGAT4B, ZNF592, XAB2, ATXN2L, STRN4, GANAB, ERF, DHX38, CAPZB, FCGRT, TMBIM1, CCAR2, PPP6R1, SH3BP1,
HNRNPUL1, LRP10, ZNF710, GAK, TICAM1, SDF4, TMEM63B, TGOLN2, WDTC1, IL13RA1, DCAF15, CCDC71, PICALM, ARAP1, SEPTIN9, NUCB1, STXBP2, CERS2, H6PD, CLCN7, SEC61A1, ARHGEF11, TRIP10, ZDHHC5, EML3,
TRIM25, SLC38A10, MAN2B1, PNPLA6, HNRNPL, GCN1, NFKB2, PLEKHM2, UBTF, MYO9B, BCL3, LASP1, CNOT3, ACIN1, USF2, CEBPB, CHPF2, TNFRSF1B, POR, SUN2, UNC93B1, TRAPPC10, PLEKHO2, RELB, NADK,
RNF19B, AKT1, EIF4G1, TLN1, GNAI2, RAB35, ELF4, TNIP1, CTDSP1, RXRA, EHD1, ALDH4A1, NELFB, NFE2L1, TYK2, SCAF1, TKT, WDR81, KHNYN, GRK2, FLII, ISY1-RAB43, ANO6, BAX, PRKCSH,
TBC1D2B, RRBP1, P4HB, NAGLU, CARM1, PRRC2A, GRAMD1A, BAG6, CHST15, PRKACA, SLC39A7, TMEM127, PIM3, KDM5C, EHBP1L1, ATXN7L3, TCIRG1, TOM1, ILRUN, PPP1R18, DLST, INPPL1, RUSF1, GNB2, SURF4,
WDR1, ELL, ZNF865, MGAT1, IGF2R, SUPT6H, STAT6, MOGS, PI4K2B, CSNK1G2, SH3BP5L, MINK1, PHRF1, KLF13, ANXA6, FURIN, HDAC7, RAB5C, SLC12A4, GAA, TPCN1, HELZ2, CAPNS1, GRN, ARHGEF2,
RAPGEF1, CMTR1, U2AF2, MAPKAPK2, REXO1, TGFB1, FBRS, CHMP4B, USP19, SART1, MAP3K11, PACSIN2, DENND4B, DIAPH1, MED25, TMEM259, NOP9, PIEZO1, ANAPC2, ANXA11, GATAD2A, PRKCD, ZYX, FOXO4, CTDSP2,
ABCC1, TNFRSF1A, MYH9, RPS6KA1, CLASRP, PCNX3, PPP1R12C, CSK, PARP10, STK40, SBNO2, DNM2, TFE3, KIAA2013, ABCD1, APH1A, OGFR, AP5B1, SLC4A2, PBX2, UPF1, CTSZ, HIRA, HLA-A, TAOK2

Gene list: Laron syndrome
